glutathione disulfide oxidoreductase activity
Homo sapiens, Gene Ontology annotations

Catalysis of the reaction: 2 glutathione + electron acceptor = glutathione disulfide + electron donor.

Identifier: GO:0015038
Synonyms: glutathione disulphide oxidoreductase activity
Parent terms: is a disulfide oxidoreductase activity
Child terms with annotated genes: glutathione-disulfide reductase (NADPH) activity (1); glutathione dehydrogenase (ascorbate) activity (3)
Aspect: molecular function
Evidence codes: EXP inferred from experiment; IBA biological aspect of ancestor; TAS traceable author statement

Genes annotated directly (2):
- GLRX (glutaredoxin): enables, TAS PMID:19542013; EXP PMID:7851394; TAS PMID:7851394; IBA
- GLRX2 (glutaredoxin 2): enables, TAS PMID:11297543; TAS PMID:11397793

Further genes annotated to more specific terms (4):
CLIC1 GSR GSTO1 GSTO2
